# Mercaptopurine Action Pathway

Organism: Mus musculus
Source: PathWhiz, Enrichment Map gene sets
Note: members projected from human orthologs

Genes (47):
Atad1, Txn1, Entpd8, Nt5c2, Gmpr, Slc29a1, Aprt, Slc29a2, Rac1, Ak1, Tpmt, Guk1, Pde10a, Adk, Ppat, Abcc5, Slc28a2, Adss2, Gmps, Ada, Impdh1, Entpd5, Pnp, Adsl, Aox1,
Pfas, Gucy1a2, Abcc4, Prps1l1, Atic, Rrm1, Nudt2, Slc28a3, Rrm2, Nudt5, Adcy2, Ampd1, Paics, Gda, Xdh, Nme6, Pde4d, Gart, Dguok, Gucy1b1, Itpa, Hprt1

Identifier: PW000267
